# NRXN3

Organism: Homo sapiens
Source: miEAA, miRTarBase mature

microRNAs (57):
hsa-miR-520a-5p, hsa-miR-1227-3p, hsa-miR-6884-5p, hsa-miR-5690, hsa-miR-525-5p, hsa-miR-1915-5p, hsa-miR-6516-5p, hsa-miR-510-5p, hsa-miR-4252, hsa-miR-4478, hsa-miR-505-5p, hsa-miR-1827, hsa-miR-4795-5p, hsa-miR-3667-3p, hsa-miR-455-3p, hsa-miR-3664-3p, hsa-miR-7703, hsa-miR-3165, hsa-miR-1304-5p, hsa-miR-6086, hsa-miR-508-5p, hsa-miR-3940-3p, hsa-miR-4768-3p, hsa-miR-6807-5p, hsa-miR-92a-3p,
hsa-miR-3929, hsa-miR-2467-3p, hsa-miR-374b-5p, hsa-miR-4722-5p, hsa-miR-766-3p, hsa-miR-6849-3p, hsa-miR-6511a-5p, hsa-miR-5707, hsa-miR-6880-5p, hsa-miR-940, hsa-miR-8071, hsa-miR-4793-3p, hsa-miR-6499-3p, hsa-miR-6720-5p, hsa-miR-4257, hsa-miR-4695-5p, hsa-miR-1282, hsa-miR-655-5p, hsa-miR-1910-3p, hsa-miR-4786-5p, hsa-miR-4649-3p, hsa-miR-192-3p, hsa-miR-485-5p, hsa-miR-6893-5p, hsa-miR-377-5p,
hsa-miR-6512-3p, hsa-miR-6808-5p, hsa-miR-665, hsa-miR-7160-5p, hsa-miR-512-5p, hsa-miR-5189-3p, hsa-miR-4433a-3p
